# isocitrate metabolic process

Organism: Danio rerio
Source: Gene Ontology annotations
Aspect: biological process
Evidence codes: IBA biological aspect of ancestor

The chemical reactions and pathways involving isocitrate, the anion of isocitric acid, 1-hydroxy-1,2,3-propanetricarboxylic acid. Isocitrate is an important intermediate in the TCA cycle and the glycoxylate cycle.

Genes annotated directly (1):
- idh3g (isocitrate dehydrogenase (NAD(+)) 3 non-catalytic subunit gamma): involved in, IBA

Identifier: GO:0006102
Synonyms: isocitrate metabolism
Parent terms: is a tricarboxylic acid metabolic process; is a secondary alcohol metabolic process
